# AVAGACESTAT

Organism: Homo sapiens
Source: DGIdb

Targets (7):
- PSEN2 (presenilin 2): inhibitor; ChEMBL, TdgClinicalTrial
- NCSTN (nicastrin): inhibitor; ChEMBL, TdgClinicalTrial
- APH1A (aph-1A gamma-secretase subunit): inhibitor; ChEMBL, TdgClinicalTrial
- PSENEN (presenilin enhancer, gamma-secretase subunit): inhibitor; ChEMBL, TdgClinicalTrial
- GLUL (glutamate-ammonia ligase): TTD
- PSEN1 (presenilin 1): inhibitor; ChEMBL, GuideToPharmacology, TdgClinicalTrial
- APH1B (aph-1B gamma-secretase subunit): inhibitor; ChEMBL, TdgClinicalTrial
